Disease: enhanced S-cone syndrome
Species: Drosophila melanogaster
Database: Alliance of Genome Resources disease annotations
Description: A retinal disease that is characterized by early onset night blindness, hypersensitivity to blue light, and in some cases a more general retinal degeneration.
Identifier: DOID:0090059
Synonyms: clumped pigmentary retinal degeneration; ESCS; Favre hyaloideoretinal degeneration; Goldmann-Favre syndrome; retinoschisis with early hemeralopia
Parent terms: is a autosomal recessive disease; is a syndrome; is a retinal degeneration; is a Vision Disorders; is a Hereditary Eye Diseases
Child terms with annotated genes: enhanced S-cone syndrome 1 (1); enhanced S-cone syndrome 2 (1)
Evidence codes: IEA electronic annotation

Associated genes (2):
- Hr51 (Hormone receptor 51): implicated via orthology, IEA based on Nr2e3 (Mmu)
- tj (traffic jam): implicated via orthology, IEA based on Nrl (Mmu)
